Gene set: Dimerization of procaspase-8
Species: Homo sapiens
Database: Harmonizome dataset Reactome Pathways 2014
Link: http://www.reactome.org/PathwayBrowser/#/R-HSA-69416
Set type: pathway

Genes (11):
- TRAF2 (TNF receptor associated factor 2)
- CFLAR (CASP8 and FADD like apoptosis regulator)
- RIPK1 (receptor interacting serine/threonine kinase 1)
- FASLG (Fas ligand)
- FAS (Fas cell surface death receptor)
- TRADD (TNFRSF1A associated via death domain)
- CASP8 (caspase 8)
- TNFRSF10A (TNF receptor superfamily member 10a)
- TNFRSF10B (TNF receptor superfamily member 10b)
- TNFSF10 (TNF superfamily member 10)
- FADD (Fas associated via death domain)
